GO term: positive regulation of cell growth
Species: Pseudomonas aeruginosa PAO1
Database: Gene Ontology annotations
Description: Any process that activates or increases the frequency, rate, extent or direction of cell growth.
Identifier: GO:0030307
Synonyms: up regulation of cell growth; up-regulation of cell growth; upregulation of cell growth
Parent terms: is a regulation of cell growth; is a positive regulation of growth; is a positive regulation of cellular process
Regulates: positively regulates cell growth
Aspect: biological process
Evidence codes: IMP mutant phenotype

Genes annotated directly (1):
- sigX (RNA polymerase sigma factor SigX): involved in, IMP PMID:10438740
